# response to dietary excess (GO:0002021)

Organism: Rattus norvegicus
Source: miEAA, GO Annotations indirect mature

microRNAs (3):
rno-miR-350, rno-miR-24-3p, rno-miR-27a-5p
